Organism: Sus scrofa
Source: Gene Ontology annotations
Aspect: biological process
Evidence codes: IEA electronic annotation

Genes annotated directly (2):
- PLSCR1 (phospholipid scramblase 1): involved in, IEA
- SLC34A1 (solute carrier family 34 member 1): involved in, IEA

GO term: response to lead ion
Any process that results in a change in state or activity of a cell or an organism (in terms of movement, secretion, enzyme production, gene expression, etc.) as a result of a lead ion stimulus.
Identifier: GO:0010288
Parent terms: is a response to metal ion
